# skeletal system

Organism: Danio rerio
Source: ZFIN single-gene phenotypes, by affected structure or process
Aspect: zebrafish anatomy
Further genes annotated only to more specific terms: 1114

Genes whose perturbation gives this phenotype (7):
- scxa (scleraxis bHLH transcription factor a): (lacks all parts of type rib) scxa<kg170/kg170> (AB) ZDB-PUB-190518-9; (lacks parts or has fewer parts of type rib) scxa<kg170/kg170> (AB) ZDB-PUB-190518-9
- sp7 (Sp7 transcription factor): (bone mineralization decreased process quality) sp7<hu2790/hu2790> ZDB-PUB-160320-10
- gdf3 (growth differentiation factor 3): (morphology) AB + MO2-gdf3 ZDB-PUB-091101-26; (morphology) AB + MO1-gdf3 ZDB-PUB-091101-26
- unm_t31099: (dwarf-like) unm_t31099<t31099> (TU) ZDB-PUB-060606-1
- atp7a (ATPase copper transporting alpha): (morphology) atp7a<gw71/gw71> (AB) ZDB-PUB-081121-9
- trpm7 (transient receptor potential cation channel, subfamily M, member 7): (quality) trpm7<j124e2> ZDB-PUB-060503-2
- col1a1a (collagen, type I, alpha 1a): (quality) col1a1a<dc124> ZDB-PUB-060503-2

Identifier: ZFA:0000434
Parent terms: is a anatomical system
Child terms with annotated genes: paired fin skeleton (60); postcranial axial skeleton (202); cranium (955); joint (23); skeletal element (727); skeletal tissue (24)
